# primary coenzyme Q10 deficiency 2

Organism: Homo sapiens
Source: Alliance of Genome Resources disease annotations
Evidence codes: IAGP association of genotype and phenotype

A primary coenzyme Q10 deficiency that has material basis in an autosomal recessive mutation of the PDSS1 gene on chromosome 10p12.1.

Associated genes (1):
- PDSS1 (decaprenyl diphosphate synthase subunit 1): implicated, IAGP

Identifier: DOID:0070239
Synonyms: COQ10D2; deafness-encephaloneuropathy-obesity-valvulopathy syndrome; hearing loss-encephaloneuropathy-obesity-valvulopathy syndrome; PDSS1-RELATED CONDITION
Parent terms: is a coenzyme Q10 deficiency disease
